# ASXL1

Organism: Homo sapiens
Source: Harmonizome dataset Pathway Commons Protein-Protein Interactions
Set type: interacting protein
Association: protein-protein associations from low-throughput or high-throughput protein-protein interaction data
Measurement: association by data aggregation

additional sex combs like transcriptional regulator 1. This gene is similar to the Drosophila additional sex combs gene, which encodes a chromatin-binding protein required for normal determination of segment identity in the developing embryo. The protein is a member of the Polycomb group of proteins, which are necessary for the maintenance of stable repression of homeotic and other loci. The protein is thought to disrupt chromatin in localized areas, enhancing transcription of certain genes while repressing the transcription of other genes. The protein encoded by this gene functions as a ligand-dependent co-activator for retinoic acid receptor in cooperation with nuclear receptor coactivator 1. Mutations in this gene are associated with myelodysplastic syndromes and chronic myelomonocytic leukemia. Alternative splicing results in multiple transcript variants. [provided by RefSeq, Sep 2009] (NCBI Entrez Gene Database, 171023)

Genes (137):
RARB EHHADH HRAS SPC24 HMGN3 KMT2A DNAJC8 SPRR4 RARA PPARG CLIP4 NOC2L UBD SRSF5 DDX55 AURKA ESR1 STAT3 TERF1 KDM1B CTTN GRB2 EED RBBP7 GCC1
DRAP1 DENND6B EBAG9 SUZ12 CNOT8 IPO5 KDM1A UBE2O SRP19 DEXI MAP2 APP OGT C8orf33 TTLL7 PRR15 TMA7 CCNB3 SRPK1 KDM4D ERG RABEPK NOP16 C1orf35 VCY
IFRD2 AMMECR1L PSMD4 ANAPC15 TMEM252 BAP1 KANSL2 SPACA9 UBC RPL30 GLIPR2 NCK1 CBX1 NR4A1 UBE2S PPP2R3B RPL22 TRIM44 ANAPC7 KMT2D RPL29 HYCC2 RPS28 TBC1D22B NR3C1
CBX3 RAD51AP1 CYREN NOL7 PDAP1 FOS CALU SUPT16H EPB41L4A DYNC1I1 PIN4 SERTAD1 KLF3 ANKHD1 H2AC20 ASXL2 EZH2 ASH2L EIF1AY SART3 IPPK FOXK1 SRSF9 CSNK2A2 VRK1
CEBPA INTS3 HMGB2 FOXA1 OTUD6B PCLO SLAIN2 NCBP3 ZNF239 H1-2 ELOF1 MAPKAPK5 MSL3 KDM6A AKT1 CCNG1 RPL23A AHCYL2 RPL39L MAPKAPK3 CBX5 WDR5 FGF12 GARIN6 IPO4
SPANXN4 PPM1G ANKRD17 CCDC28A DUX3 HAT1 NOPCHAP1 POLB FOXK2 HCFC1 AR PSME3

Link: http://www.ncbi.nlm.nih.gov/gene/171023
